Charcot-Marie-Tooth disease type 4G
Caenorhabditis elegans, Alliance of Genome Resources disease annotations

A Charcot-Marie-Tooth disease type 4 that has material basis in homozygous mutation in the HK1 gene on chromosome 10q22.

Identifier: DOID:0110196
Synonyms: Charcot-Marie-Tooth disease, autosomal recessive, type 4G; Charcot-Marie-Tooth disease, demyelinating, type 4G; Charcot-Marie-Tooth neuropathy type 4G; CMT4G; hereditary motor and sensory neuropathy Russe type; HMSNR
Parent terms: is a Charcot-Marie-Tooth disease type 4; is a autosomal recessive disease
Evidence codes: IEA electronic annotation

Associated genes (2):
- hxk-3 (Phosphotransferase): implicated via orthology, IEA based on HK1 (Hsa)
- hxk-2 (Phosphotransferase): implicated via orthology, IEA based on HK1 (Hsa)
